# regulation of centriole-centriole cohesion

Organism: Macaca mulatta
Source: Gene Ontology annotations
Aspect: biological process
Evidence codes: IEA electronic annotation

Any process that modulates the extent to which the two centrioles within a centrosome remain tightly paired; may be mediated by the assembly and disassembly of a proteinaceous linker.

Genes annotated directly (1):
- CTNNB1 (catenin beta 1): involved in, IEA

Further genes annotated to more specific terms (1):
- NEK2 (NIMA related kinase 2)

Identifier: GO:0030997
Parent terms: is a regulation of cell cycle process; part of centrosome cycle
Regulates: regulates centriole-centriole cohesion
Child terms with annotated genes: negative regulation of centriole-centriole cohesion (1)
